Organism: Danio rerio
Source: Alliance of Genome Resources curated wild-type expression
Aspect: zebrafish anatomy

Genes expressed here (7):
- bmp1a (bone morphogenetic protein 1a): (Larval:Day 4, RNA in situ) PMID:22482805; (Hatching:Long-pec, RNA in situ) PMID:22482805; 1 more
- fbln1 (fibulin 1): (Hatching:Long-pec, RNA in situ) PMID:23739134; (Hatching:Long-pec, RNA in situ) PMID:22771579
- fkbp10b (FKBP prolyl isomerase 10b): (Hatching:Long-pec, RNA in situ) PMID:26110643
- hmcn2 (hemicentin 2): (Hatching:Long-pec, RNA in situ) PMID:23739134; (Hatching:Long-pec, RNA in situ) PMID:22771579
- msx1b (muscle segment homeobox 1b): (Hatching:Long-pec, RNA in situ) PMID:24858471
- msx2b (muscle segment homeobox 2b): (Hatching:Long-pec, RNA in situ) PMID:7768177
- msx3 (muscle segment homeobox 3): (Hatching:Long-pec, RNA in situ) PMID:7768177; (Hatching:Long-pec, RNA in situ) PMID:26110643

Structure: mesenchyme median fin fold
Mesenchyme part of median fin fold.
Identifier: ZFA:0000912
Parent terms: is a mesenchyme; part of median fin fold
